GO term: detection of nutrient
Species: Candida tropicalis MYA-3404
Database: Gene Ontology annotations
Description: The series of events in which a nutrient stimulus is received by a cell and converted into a molecular signal.
Identifier: GO:0009594
Synonyms: detection of nutrients
Parent terms: is a response to nutrient; is a detection of chemical stimulus
Aspect: biological process
Evidence codes: IEA electronic annotation

Genes annotated directly (1):
- SSY1 (Ssy1p): acts upstream of or within, IEA
